Gene set: PMC2923430__F9
Species: Homo sapiens
Database: Harmonizome dataset PFOCR Pathway Figure Associations 2024
Description: Immune Response (Pathway Figure Optical Character Recognition, )
Study: PMC2923430
Link: https://pfocr.wikipathways.org/figures/PMC2923430__F9.html
Set type: pathway
Association: protein-pathway associations extracted from figures in published literature
Measurement: association by literature curation

Genes (7):
- C5 (complement C5)
- C6 (complement C6)
- C2 (complement C2)
- C7 (complement C7)
- MASP1 (MBL associated serine protease 1)
- C3 (complement C3)
- C9 (complement C9)
